# Blepharophimosis-ptosis-epicanthus inversus syndrome plus

Organism: Homo sapiens
Source: Orphanet rare diseases and associated genes

A rare disorder of the ocular adnexa characterized by an extended phenotype of blepharophimosis, ptosis, epicanthus inversus and telecanthus syndrome (BPES). When BPES is caused by a microdeletion encompassing other genes in addition to the causative gene FOXL2, the patient has additional features including intellectual disability, external genital anomaly, spastic diplegia, and speech delay. Acquired microcephaly can also be observed.

Associated genes (1):
- FOXL2 (forkhead box L2): role in the phenotype, PMID:21934608 PMID:25032695 PMID:24725350

Identifier: ORPHA:572333
Parent terms: is a Syndrome with microcephaly as a major feature; is a Syndromic telecanthus; is a Rare disorder with ptosis; is a Partial deletion of the long arm of chromosome 3 syndrome; is a Multiple congenital anomalies/dysmorphic syndrome-intellectual disability; is a Genetic multiple congenital anomalies/dysmorphic syndrome-intellectual disability
